# CORPUS CALLOSUM

Organism: Homo sapiens
Source: Enrichr library ClinVar 2025
Set type: genes associated with a disease
Resource: https://www.ncbi.nlm.nih.gov/clinvar/

Genes (10):
ARID1B, ARX, CDH2, COL4A1, CREBBP, DCC, PIK3CA, SETD2, SLC12A6, TUBA1A
